Set: PMC10605254__F5
Species: Homo sapiens
Database: Harmonizome dataset PFOCR Pathway Figure Associations 2024
Description: PDLIMs and TGFB signaling pathway (Pathway Figure Optical Character Recognition, )
Study: PMC10605254
Link: https://pfocr.wikipathways.org/figures/PMC10605254__F5.html
Set type: pathway
Association: protein-pathway associations extracted from figures in published literature
Measurement: association by literature curation

Genes (10):
- LMO7 (LIM domain 7)
- PDLIM5 (PDZ and LIM domain 5)
- PDLIM7 (PDZ and LIM domain 7)
- RHOA (ras homolog family member A)
- SEMA3A (semaphorin 3A)
- SMAD1 (SMAD family member 1)
- SMAD2 (SMAD family member 2)
- SMAD3 (SMAD family member 3)
- SMAD4 (SMAD family member 4)
- SMAD5 (SMAD family member 5)
